microRNA set: SPCS1
Species: Homo sapiens
Database: miEAA, miRTarBase mature

microRNAs (40):
hsa-miR-1228-3p, hsa-miR-302d-3p, hsa-miR-520d-3p, hsa-miR-155-5p, hsa-miR-6069, hsa-miR-4794, hsa-miR-373-3p, hsa-miR-302a-3p, hsa-miR-519d-3p, hsa-miR-7107-5p, hsa-miR-4757-5p, hsa-miR-512-3p, hsa-miR-20b-5p, hsa-miR-106b-5p, hsa-miR-6832-5p, hsa-miR-17-5p, hsa-miR-526b-3p, hsa-miR-3674, hsa-miR-129-5p, hsa-miR-302b-3p, hsa-miR-520c-3p, hsa-miR-520b-3p, hsa-miR-520a-3p, hsa-miR-660-3p, hsa-miR-106a-5p,
hsa-miR-664a-5p, hsa-miR-520e-3p, hsa-miR-93-5p, hsa-miR-4766-5p, hsa-miR-302c-3p, hsa-miR-146a-3p, hsa-miR-302e, hsa-miR-3149, hsa-miR-372-3p, hsa-miR-6765-3p, hsa-miR-4732-5p, hsa-miR-1976, hsa-miR-1234-3p, hsa-miR-6744-3p, hsa-miR-20a-5p
